Phenotype: decreased spongiotrophoblast size
Species: Mus musculus
Database: Mouse Genome Informatics, Mammalian Phenotype annotations of single-gene genotypes
Description: reduction of the size of the middle layer of the placenta between the outermost giant cells and the innermost labyrinth layer; it has a structural role and also produces several layer-specific secreted factors
Identifier: MP:0012099
Synonyms: reduced spongiotrophoblast layer; reduced spongiotrophoblast size; small spongiotrophoblast layer
Parent terms: is a abnormal spongiotrophoblast size

Genes whose perturbation gives this phenotype (20):
- Sp3 (trans-acting transcription factor 3): Sp3<tm1Sus>/Sp3<tm1Sus> PMID:17584888
- Baiap2 (brain-specific angiogenesis inhibitor 1-associated protein 2): Baiap2<Gt(XG757)Byg>/Baiap2<Gt(XG757)Byg> PMID:28067313
- Ncoa6 (nuclear receptor coactivator 6): Ncoa6<tm1Pera>/Ncoa6<tm1Pera> PMID:12556486
- Socs3 (suppressor of cytokine signaling 3): Socs3<tm1Wsa>/Socs3<tm1Wsa> PMID:11481489
- Egfr (epidermal growth factor receptor): Egfr<tm1Mag>/Egfr<tm1Mag> PMID:7618084; Egfr<Wa5>/Egfr<Wa5> PMID:15366372; Egfr<Wa5>/Egfr<+> PMID:15366372; 1 more
- Ddx3x (DEAD box helicase 3, X-linked): Ddx3x<tm1.2Lyou>/Ddx3x<+> PMID:27179789
- Adam17 (a disintegrin and metallopeptidase domain 17): Adam17<tm1Imx>/Adam17<tm1Imx> PMID:9812885
- Senp2 (SUMO/sentrin specific peptidase 2): Senp2<tm1Whsu>/Senp2<tm1Whsu> PMID:19090619
- Raf1 (Raf1 proto-oncogene, serine/threonine kinase): Raf1<tm1Bacc>/Raf1<tm1Bacc> PMID:11296228
- Csde1 (cold shock domain containing E1, RNA binding): Csde1<tm1Fda>/Csde1<tm1Fda> PMID:28386023
- Ptp4a2 (protein tyrosine phosphatase 4a2): Ptp4a2<Gt(AQ0673)Wtsi>/Ptp4a2<Gt(AQ0673)Wtsi> PMID:22791713
- Mapk14 (mitogen-activated protein kinase 14): Mapk14<tm1Mms>/Mapk14<tm1Mms> PMID:10973481
- Akt1 (Akt serine/threonine kinase 1): Akt1<tm1Hem>/Akt1<tm1Hem> PMID:12783884
- Erf (Ets2 repressor factor): Erf<tm1Gmav>/Erf<tm1Gmav> PMID:17502352
- Elavl1 (ELAV like RNA binding protein 1): Elavl1<tm1.2Dkon>/Elavl1<tm1.2Dkon> PMID:19307312
- Jup (junction plakoglobin): Jup<tm1Ruiz>/Jup<tm1Ruiz> PMID:8858175
- C3 (complement component 3): C3<tm1Crr>/C3<tm1Crr> PMID:19205046
- Rbpj (recombination signal binding protein for immunoglobulin kappa J region): Rbpj<tm1Kyo>/Rbpj<tm1Kyo> PMID:15466160
- Gjb3 (gap junction protein, beta 3): Gjb3<tm1Kwi>/Gjb3<tm1Kwi> PMID:11237463
- Hsf1 (heat shock factor 1): Hsf1<tm1Ijb>/Hsf1<tm1Ijb> PMID:10545106
